Signature: HeadandNeck_Patel06_45genes
Species: Homo sapiens
Database: GeneSigDB
Description: Table 2 Selected genes overexpressed in ACC tumors relative to normal parotid tissue and the ACC3 cell line a Fold change in ACC tumors relative to normal parotid tissue. b Fold change in ACC tumors relative to ACC3 cell line
Tissue: Head and Neck Cancer
Study organism: Human
Platform: affy_U133A
Source paper: PMID 16762588, Table21

Genes (33):
- KRT15 (keratin 15)
- KRT5 (keratin 5)
- BCL11A (BCL11 transcription factor A)
- JAG1 (jagged canonical Notch ligand 1)
- GAS6 (growth arrest specific 6)
- ITGB4 (integrin subunit beta 4)
- SLC24A3 (solute carrier family 24 member 3)
- PDZK1 (PDZ domain containing 1)
- SOX4 (SRY-box transcription factor 4)
- NETO2 (neuropilin and tolloid like 2)
- TOP2A (DNA topoisomerase II alpha)
- FANCA (FA complementation group A)
- ASPM (assembly factor for spindle microtubules)
- MARK2 (microtubule affinity regulating kinase 2)
- GAS2 (growth arrest specific 2)
- PYGB (glycogen phosphorylase B)
- AQP1 (aquaporin 1 (Colton blood group))
- MARCKS (myristoylated alanine rich protein kinase C substrate)
- WNT5B (Wnt family member 5B)
- IGFBP2 (insulin like growth factor binding protein 2)
- GUCY1A1 (guanylate cyclase 1 soluble subunit alpha 1)
- ZIM2 (zinc finger imprinted 2)
- SOX11 (SRY-box transcription factor 11)
- EN1 (engrailed homeobox 1)
- IRX4 (iroquois homeobox 4)
- SON (SON DNA and RNA binding protein)
- DAPK1 (death associated protein kinase 1)
- PCSK1N (proprotein convertase subtilisin/kexin type 1 inhibitor)
- MLC1 (modulator of VRAC current 1)
- CCND1 (cyclin D1)
- SERPINF1 (serpin family F member 1)
- ESPL1 (extra spindle pole bodies like 1, separase)
- ISYNA1 (inositol-3-phosphate synthase 1)
